Gene list: risc
Species: Homo sapiens
Database: Harmonizome dataset GeneRIF Biological Term Annotations
Set type: biological term
Association: gene-biological term associations from literature-supported statements describing functions of genes
Measurement: association by literature curation

Genes (15):
- TSNAX (translin associated factor X)
- TSN (translin)
- DHX9 (DExH-box helicase 9)
- TARDBP (TAR DNA binding protein)
- RACK1 (receptor for activated C kinase 1)
- AGO4 (argonaute RISC component 4)
- TNRC6A (trinucleotide repeat containing adaptor 6A)
- CLP1 (cleavage factor polyribonucleotide kinase subunit 1)
- SCPEP1 (serine carboxypeptidase 1)
- DICER1 (dicer 1, ribonuclease III)
- TARBP2 (TARBP2 subunit of RISC loading complex)
- AGO1 (argonaute RISC component 1)
- KHSRP (KH-type splicing regulatory protein)
- PRKRA (protein activator of interferon induced protein kinase EIF2AK2)
- AGO2 (argonaute RISC catalytic component 2)
